Transcription factor: Lgr1 (Leucine-rich repeat-containing G protein-coupled receptor 1)
Species: Drosophila melanogaster
Database: TransmiR v3, ChIP-seq

Level 1: binding at a predicted promoter (96):
dme-mir-4981 dme-mir-4955 dme-mir-991 dme-mir-2283 dme-mir-4985 dme-mir-4967 dme-mir-12 dme-mir-2497 dme-mir-252 dme-mir-277 dme-mir-1003 dme-mir-999 dme-mir-2279 dme-mir-4975 dme-mir-283 dme-mir-9c dme-mir-311 dme-mir-276a dme-mir-4957 dme-mir-9b dme-mir-4980 dme-mir-2282 dme-mir-4969 dme-mir-4984 dme-mir-10
dme-mir-284 dme-mir-307a dme-mir-1013 dme-mir-4978 dme-mir-1001 dme-mir-4914 dme-mir-1009 dme-mir-3642 dme-mir-4912 dme-mir-2493 dme-mir-2489 dme-mir-306 dme-mir-375 dme-mir-304 dme-mir-2a-1 dme-mir-996 dme-mir-986 dme-mir-4913 dme-mir-4972 dme-mir-14 dme-mir-4968 dme-mir-305 dme-mir-967 dme-mir-4951 dme-mir-312
dme-mir-1005 dme-mir-308 dme-mir-1012 dme-mir-2b-2 dme-mir-278 dme-mir-3644 dme-mir-966 dme-mir-281-1 dme-mir-9371 dme-mir-2281 dme-mir-7 dme-mir-2498 dme-mir-4944 dme-mir-998 dme-mir-9379 dme-mir-8 dme-mir-310 dme-mir-2a-2 dme-mir-79 dme-mir-4943 dme-mir-9384 dme-mir-3645 dme-mir-33 dme-mir-4949 dme-mir-10404
dme-mir-313 dme-mir-281-2 dme-mir-9382 dme-mir-954 dme-mir-4948 dme-mir-9377 dme-mir-9380 dme-mir-4919 dme-bantam dme-mir-34 dme-mir-2b-1 dme-mir-279 dme-mir-9374 dme-mir-11 dme-mir-992 dme-mir-995 dme-mir-1006 dme-mir-4962 dme-mir-275 dme-mir-4954 dme-mir-4942
